Organism: Rattus norvegicus
Source: miEAA, GO Annotations indirect mature

microRNAs (38):
- rno-miR-1-3p
- rno-miR-106b-5p
- rno-miR-107-3p
- rno-miR-124-3p
- rno-miR-139-5p
- rno-miR-146a-5p
- rno-miR-150-5p
- rno-miR-15b-5p
- rno-miR-16-5p
- rno-miR-181a-5p
- rno-miR-181c-5p
- rno-miR-182
- rno-miR-18a-5p
- rno-miR-190a-5p
- rno-miR-195-5p
- rno-miR-199a-5p
- rno-miR-19b-3p
- rno-miR-206-3p
- rno-miR-21-5p
- rno-miR-27a-3p
- rno-miR-290
- rno-miR-292-5p
- rno-miR-293-5p
- rno-miR-29a-3p
- rno-miR-29b-3p
- rno-miR-29c-3p
- rno-miR-30a-5p
- rno-miR-30b-5p
- rno-miR-30c-5p
- rno-miR-30e-5p
- rno-miR-338-3p
- rno-miR-342-3p
- rno-miR-34a-5p
- rno-miR-383-5p
- rno-miR-433-3p
- rno-miR-499-5p
- rno-miR-676
- rno-miR-98-5p

microRNA set: protein heterodimerization activity (GO:0046982)
